Organism: Homo sapiens
Source: Harmonizome dataset GeneSigDB Published Gene Signatures
Set type: PubMedID
Association: gene-PubMedID associations by PubMedID of publication reporting gene signature
Measurement: association by data aggregation

Genes (228):
UCHL1, CEP55, HNF1B, PAPSS1, TREML2, ASCC2, AQP1, NUTF2, ANKFY1, GMFB, ZNF532, ISG20, SLC25A3, LONRF1, CORT, RYBP, GLOD4, HAPSTR1, NR0B2, SLC22A1, CAD, NIPAL2, CCDC80, SPATA20, PDE4D,
EFCAB13, ARC, SEC14L5, TLN2, FOXC1, PRDX2, MRPL42, LST1, TCN2, PRKCA, TRIM45, RAB9A, ICAM5, LAMC1, ORC2, CCNF, CACNB2, HNRNPH1, MIER1, ZER1, DSCR4, MAPK13, RTCB, PWP2, LSM1,
APOH, HGF, CCNA2, GINS3, CCL16, TMEM50B, GRTP1, SPTLC1, CSNK1E, RBM18, NEK9, HDAC1, MTHFD1, CASP3, MPV17, PSIP1, ACP6, EIF3H, CCT8, GOLM1, ARL8B, PRPS2, CBFB, CNPY2, CORO1A,
AMFR, C14orf119, ALDH1A1, AOC2, CLTB, MITF, PCNX4, GSTM2, GNAI3, GLT8D1, MEF2C, NVL, FADS1, HNRNPR, CGRRF1, F2, RPL27A, RFX2, CDK6, TSHZ2, MKNK1, LPAR2, GAA, MAP4, ATP5F1B,
MYL6B, NNAT, APTX, SEC23A, OAT, CLASP2, TTC3, SEPTIN11, MAPK8IP1, LYZ, MGST1, S100P, FGFBP1, UBE2J1, MRPS7, MAPK1IP1L, OGDHL, EAPP, LPAR6, SLC11A2, CDK7, PLXNC1, SEMA7A, HMCES, PNN,
RPS6, KRT18, CNIH4, SHC2, CRY1, LAD1, ZC3H14, SERPINB1, PERP, WBP1L, KANK1, KIDINS220, EPHB4, MUC15, TCF4, SPIN1, TUBA3D, NUP93, CEP83, EVI5, SPINK1, BAP1, TRAM2, NOMO3, ATP8A1,
LSM3, ACLY, HNRNPH3, NAPA, SST, LTBP1, TCOF1, UTS2B, RND3, KAT5, MGAT3, ZHX3, SLC67A1, RLN2, ANKRD22, TTLL12, FBLN1, AVL9, KCNJ8, PLD2, ACBD3, EGR2, YWHAH, EIF5, FCGRT,
UGGT2, RPL28, DBP, MBOAT2, NAE1, EGR3, CDC50B, MST1, DSTYK, GLRX, ISCA1, HSPA8, AGPS, THBS1, ATXN10, GREB1, HCCS, NFATC3, HS3ST3B1, ARG2, SLC30A7, PCNX1, CAPN7, MAPKAPK3, RAD23B,
SFPQ, COCH, IFNAR1, TRIP13, DAG1, SLC7A5, ATP1B3, MED9, PHLDA2, ARL6IP1, HIRA, LRRC23, LYAR, LARS2, TTL, WSB1, ABCB1, APLP2, FPR3, FBXO32, FAM133A, NUCLEOLIN, DTWD1, CELSR2, NAGA,
KLHDC2, FNDC3B, DEPDC1B

Set: 14695196-Table4
Study: PMID:14695196
Link: http://genesigdb.org/genesigdb/signaturedetail.jsp?signatureId=14695196-Table4
